Organism: Homo sapiens
Source: GTRD 20.06 (part 4 of 9)
Method: at least one ChIP-seq meta-cluster of the factor in the promoter, -1000 to +100 bp from the transcription start site

Bound genes, continued:
RBPMS2, ENSG00000256756, TOR1AIP2, ENSG00000231920, H4C9, ENSG00000232805, MTLN, MCM8, AJ009632.1, NRDE2, TTYH2, GPD2, ENSG00000232208, GRAMD1A, SMG1P3, GPR63, ENSG00000244158, RPL5P19, ZNF84, ANKRD17-DT, H2AC14, UBE2L6, TAF2, AC244517.4, GRAMD4,
KRTAP1-1, C5orf63, USP30, ARSG, SLC26A5, ENSG00000183674, RPL21P130, TUBG1P, ENSG00000234685, SLC24A1, HERC2, ENSG00000272081, FKTN-AS1, ENSG00000269303, SCN2A, ENSG00000204529, ENSG00000283618, U2AF1L4, ENSG00000278020, GPD1, PLA2G4E, DRD2, LHB, PRDX2, DNAJC25,
PHB1P9, SCPEP1, ZNF337-AS1, LOC124907978, SLC16A6, ENSG00000225446, ENSG00000259699, IRAK4, YIPF4, P2RY11, CPSF4, SHARPIN, STAC3, TEX15, CAPN5, ABHD17A, TMED5, TEAD1, MUC19, AL136172.1, IRF3, FDXACB1, LAMB1, MELTF, ENSG00000196266,
TMEM117, BLTP3A, A1BG, DPYS, ENSG00000282432, KCNT1, AC231533.1, ENSG00000241573, RPL12P34, RANGRF, ENSG00000223896, ERCC4, ENSG00000279752, DISP3, ENSG00000236208, PPIB, AC124069.1, FBXL9P, RGMB-AS1, CRPPA-AS1, KMT2B, C1QTNF3-AMACR, CNOT6, AC009495.3, ACTN1,
ENSG00000269961, LINC01303, UBE2I-AS1, ZDHHC23, PCNP, PROB1, ZCCHC17, ADAMDEC1, PIGP, IL2RA, RNU6-25P, AP001619.1, DHX37, ENSG00000283525, AL160408.4, ZG16B, BNIP2, TMEM220, A2M, ENSG00000267662, SMIM18, ALG12, S100A10, ENSG00000254197, PELP1-DT,
EEF1A1P19, LCP2, RNU6-395P, NACA2, CEP170, PAK4, DHX15, PRICKLE3, SNX10-AS1, HNRNPLL, IFIT5, NEO1, CSKMT, ENSG00000228327, ENSG00000259755, ENSG00000224761, ENSG00000226045, RFC3P1, GOT2, ENSG00000225720, CREBRF, ENSG00000223908, SELENOH, PICALM, AL356277.2,
CKS2, CELF3, BAZ2B-AS1, BMPR2, TSPYL2, CFAP58, RNU6-599P, LINC00293, SEC63P1, RASL11B, ZC3H13, JAK2, ING5, ENSG00000272459, AC103724.3, NAT1, ENSG00000245970, MIR5192, ENTPD8, APEX1, CHMP3-AS1, HHATL, NTHL1, ENSG00000278997, ENSG00000276755,
UGT2B4, AC078929.1, CSRP3, MAF, LINC00662, PTPRO, MIR7973-2, ISM2, MICB, ZNF236-DT, AP001412.1, WIPI2, AGFG1, CDC25B, IGFLR1, MTIF2, FAIM, CNTNAP5, TK1, TM4SF1, RCAN2-DT, LOC101929662, H2BC13, ACSL4, BCL7C,
ZNF74, ENSG00000280454, EHHADH, PTPRC, IST1, RAB4A, GNG12-AS1, CLCA2, MIR3923, LOC102724087, MIR548X2, LY96, ENSG00000249085, RPS3AP28, ENSG00000259838, ENSG00000240477, PWWP3A, AL139384.2, ADI1, ENSG00000257355, MED29, DDX56, PHKB, DEFB130D, HSPA2-AS1,
LIMD2, FAM86C2P, GEMIN4, STRN3, FIZ1, EDN1, COMTD1, RUNDC3B, SATB2-AS1, EID2, MGLL, SPAG17, NIPSNAP3B, ESYT3, SNX21, PML, RRAS, RNA5SP140, OR52N4, SVIL, OGFR-AS1, ZNF280A, IQCH-AS1, MIR1273C, INSIG1-DT,
MBTPS1, COX6CP5, SLC22A1, AC011611.2, AC011396.1, SLC40A1, EXTL3-AS1, ENSG00000275834, PRKCE, ARFGAP1, ENSG00000278993, TLN2-AS2, ZWILCH, ENSG00000266256, AAMDC, NF2, TMEM198B, KIAA2012, CHCHD10, CIT, RPL13AP11, SPDYC, MDGA1, SAILR, ENSG00000268889,
UIMC1, HES1, APBA3, TNR, ENSG00000223741, MYBL1, AP005131.3, ENSG00000188002, EGFLAM, YWHAE, AC091564.6, GTF3A, ARID4B, ENSG00000281676, PLCL2, DGCR6L, CCDC13, LINC01168, NDUFA5, USP14, PDHB, AC009163.7, AC083843.2, BACE1, SMIM2-AS1,
SMTN, ENSG00000224466, SMIM47, ERN1, ALB, DNAJC9-AS1, ENSG00000278822, ENSG00000271267, DRC12, FBXO36, PHOSPHO2, MYBBP1A, MAN1A2, ATOH8, LOC100420765, AP3B1, RRAD, ZNF398, AC026740.1, NUP58, SEMA4D, ARL6IP5, ST8SIA6, SPIRE2, MECR,
NOXO1, SVIL-AS1, ENSG00000250496, CHI3L1, AC099066.1, GATA3-AS1, AC092069.1, ENSG00000229704, FSD2, ROR1, ENSG00000239804, CLK2, CDIP1, PNLIPRP2, ACADVL, BRCA1, SCN4B, EFTUD2, HTATSF1, UBE2Q2P1, CT69, SENP2, ENSG00000261628, ENSG00000273171, ENSG00000270652,
SLC17A9, ENSG00000215110, IGSF10, SEPTIN6, SPTLC1P1, NFKBIB, RDH11, VMP1, GLRA1, RPL13P11, CROT, MIR4487, E2F3, ENSG00000267059, HAPSTR1, KCNJ2, ARPP21, ZCCHC10P1, CHD1L, ENSG00000235214, TUG1, CD226, OSBPL10-AS1, AOC3, MIR1302-3,
TAF9, ELAVL1, PGF, ACTN3, RNU2-19P, NDUFA2, ZNF230, RPS20P20, IQSEC1, ENSG00000251244, ZBTB5, SPINT1-AS1, ENSG00000272865, LOC110467522, HOXD8, CHRD, GADD45GIP1, ADAMTS17, AL136982.7, PRPF19P1, ENSG00000216523, LIPT2-AS1, TPP1, DDX60, RNU6-153P,
ARHGAP29, AC092574.2, PNPLA6, AC104777.1, LOC124900295, TRGJP2, AC004839.2, NCDN, TLR6, BLCAP, PRAME-AS, MRFAP1, MAGI3, HYI, ENSG00000250602, ARAP2, ENSG00000242911, MATN2, TICAM1, ELF1, NARF-AS2, SLC25A35, PCDHGA6, RNF145, FRG1HP,
RASA2, DCAF4, C3P1, HGFAC, RAB22A, ENSG00000279212, KDM4D, POLR2C, ENSG00000231764, POLH, LOC124904382, TSGA10IP, ZSCAN1, AP000944.1, AL132712.1, ENSG00000256987, IKBKG, KHNYN, ENSG00000229167, LOC105370185, ENSG00000280717, TRBV25-1, NADK2, RBM33, STK26,
CD63, ENSG00000279010, AP001464.1, ENSG00000239455, RAB2A, CALU, NCBP2, PSMC4, SLC9A2, ENSG00000235822, GPR137B, PDYN-AS1, NPSR1-AS1, TMEM65, LINC02453, COPS9, AC006111.2, MAX, ENSG00000283156, AC137936.1, SF3A1, CCDC88C, PGBD1, TRIM36, ANKRD2,
H2BC26, UQCC4, FRS2, AC106871.1, RNU4ATAC2P, STAMBPL1, LINC01985, TTC6, NRXN2, CPVL, HENMT1, RPL13A, CLASP2, CAPN2, AC063948.1, ASPDH, STEAP2, COX17, METTL14, USP25, AC013448.1, ENSG00000258685, HMX3, MIR760, SLC35B2,
PRMT3, NUDC, PLEKHA8P1, KIR3DL3, NDST1, EIF4E, SSBP4, BCL10, TPM4, SULT2A1, ENSG00000278029, ENSG00000227589, ENSG00000130703, ENSG00000272779, LINC02608, FDX1, SNHG19, HNRNPC, DHRS11, RNA5SP468, PROSER1, COA3, ENSG00000253438, TMEM184B-AS1, FPGT,
SLC9A5, ZWINT, SLC41A2, FAM157D, ENSG00000214145, HCN3, MSI2, PDZRN4, AL662844.4, DACH1, RPUSD1, CNIH2, KIFC3, NREP-AS1, RPL9P24, ENSG00000241690, TAF15, SRGN, CC2D1A, PDE9A, MIR6165, ZNF605, TRIM29, BHMT, ST8SIA4,
WBP11, COL23A1, TNFAIP6, SLC16A12-AS1, ENSG00000253853, LOC105369885, CACNA1I, AC100778.2, C1orf198, SPATA31G1, AC012213.4, DBNDD2, ENSG00000258893, KBTBD7, GRK3-AS1, SQSTM1P1, LOC100996437, LIF, ENSG00000258793, MED6, KLHDC3, ARHGAP8, RRAGD, NELFCD, LATS1,
PRR14, BBOF1, ZFYVE27, KBTBD4, HOXA10-HOXA9, THSD4-AS1, TRD-AS1, CNIH1, SMOX, RPRD2, TRAPPC2, FAM78A, LMAN1L, CYCS, S100PBP, TBX2, RAN, PRKG2, MIR301B, LRP1-AS, GLB1L, FZD8, TUFMP1, ALDH6A1, CITED4,
RN7SL285P, HLA-DRB1, MBOAT2, TFAP4, ENSG00000281974, H2BC18, OXT, STX1B, MAD2L2, MAP7, ATP2C2, AP001178.3, LINC02245, AGER, TRBV7-3, RN7SL625P, CAMKMT, AC008115.1, FIBCD1, AC008121.2, KAT5, ENSG00000279447, TBC1D22A, ZNF682, NAA25,
ENSG00000259269, DENND4A, RNA5SP136, ENSG00000235090, CEP15, AL132711.1, RAPGEF3, TOMM22, ENSG00000258072, AGAP1, AQP5, BCL2L2, ZCWPW2, PDXK, PARK7, CYP26B1, NOMO1, SYNCRIP, ZNF354A, HPDL, TRAPPC2L, INPP5F, SARS2, COL6A6, ENSG00000267228,
FREY1, ENSG00000231113, ANKIB1, TAF6, ENSG00000236540, ZNF579, PTCH1, LRRC1, AC024267.6, FRRS1, RPS27, CLDND2, ANKHD1-EIF4EBP3, MOCS3, ENTPD6, ENSG00000267145, AMACR, AC005546.1, TRAPPC10, AC012366.1, RN7SL34P, EOLA2-DT, DENND2C, KCNK3, LINC00620,
RNF125, USP54, MIR4729, APP-DT, LINC01849, ODAD1, TRAF2, ENSG00000233225, ARHGEF2, RALA, ZNF572, RN7SL847P, LDB3, TFCP2, AL008635.1, MIR1207, ZBTB12, ENSG00000232807, MIR2113HG, HDAC4-AS1, LOC124900476, RPL9P30, RPS2P8, RAB26, ENSG00000251317,
SFTA2, SPRYD7, AC099499.1, CUTC, RNU6-342P, MIR375, ENSG00000230021, EML4, ENSG00000254638, SYCP2, DYNLT1, PAAF1, NRG4, TADA3, AC112236.2, ABCA13, CBFB, PDHA1, CACNA1A, ENSG00000230914, PPP4R3A, IBA57-DT, DLEC1, AC008897.2, MIR626,
C12orf42, GPBP1, RUBCNL, LY6D, NCBP2AS2, MYO1B, LOC124900316, SP7, TAX1BP3, ENSG00000251026, ENSG00000279821, MCPH1-DT, HSD17B12, LRRC56, DNAJB6, ATP9A, GPR155, ARMC6, LINC01843, RPLP0, MXI1, FAM3A, AC068831.6, SNHG15, AL157400.4,
SMARCE1P1, PRG2, ENSG00000267986, LOC105377203, RNA5SP467, ENSG00000229820, RPS3AP44, MYOM1, ALG6, NFE2L3, LOC124905013, ITGAX, ENSG00000258674, TFEB, PKHD1L1, TSLIG2, PPP2R5B, RNASEH2A, C1QBP, DYNLT3, BCRP8, RNU6-950P, AC006566.1, ELMOD2, BLOC1S5-TXNDC5,
PINX1, ANKRD13C, EHBP1L1, YPEL1, RNU6-225P, THAP12, SHISA2, ADHFE1, LOC124906892, IFIT1, ENSG00000213763, PRELID3BP5, MANEAL, LOC105370829, TRANK1, NFASC, DAZAP1, RNA5SP482, BBS10, MIR5690, SPACA5, FHIT, DSTYK, PRKACA, MIR4491,
TRBV30, ENSG00000267581, SUPT4H1, MAP3K7CL, RSPO1, C7, AC009120.2, ENSG00000236519, TGFB2, PHACTR1, POLR2J, AMMECR1L, MLH3, EXOC3L2, S100P, LINC01191, MXD3, ADGRD2, IL9RP5, CCL5, RBBP8NL, CIB4, ENSG00000255872, ENSG00000265798, CLXN,
CCAT2, RGS16, DOK6, ENSG00000279591, SPSB4, CCDC134, ANKRD27, SPEM2, MTIF3, ENSG00000232727, STARD13-AS, UBE2F, PIK3CA, GIMAP1, AC134349.1, SYVN1, RPL31, SRSF1, MIR616, IZUMO1, NHERF2, PANK1, SIAH2, MAP3K14, TSEN2,
YOD1, ANXA8L1, RAPSN, TMEM123, HACL2, ENSG00000270259, JAM3, STRN4, ENSG00000259354, NDUFA12, ENSG00000265099, SLC44A3-AS1, MARCHF2, AKAP17A, GLCCI1, ENSG00000230731, IGKV2-30, LOC107985532, ENSG00000230820, CCDC28B, ENSG00000228076, ENSG00000204352, ZNF609, VCAM1, ENSG00000235069,
AC107952.2, ENSG00000273398, ESR2, IL1RAP, AMH, ENSG00000277803, RPL21P53, ISG20, STOM, TRIM11-AS1, FRMD3, RNU6-431P, HK2-DT, ENSG00000259441, ENSG00000281656, FAR2, ENSG00000270269, TMEM71, MRPL2, CERS2, ATAT1, ENSG00000240121, ZMYM2, CSNK1E, ENSG00000273812,
CCDC78, USP50, E2F1, LOC117779438, TBX19, DYNLL1P6, AL033528.2, RNU6-760P, ECHDC3, LOC105376292, AC064805.1, GBGT1, ENSG00000238094, TMEM105, QSER1, AVEN, YAE1, ENSG00000261215, CYCSP5, DERL2, MAP2K1, ARHGEF37, IFNA14, NRG2, AGXT2,
AC026202.2, ERCC1, TMSB15B, GSTM2, DCTN1, ZMAT4, CATSPERZ, TMEM238, ROM1, ARHGAP20, ENSG00000230593, MIR6079, FMN2, GFOD3P, HEBP2, ADSS2, RPL12P20, ENSG00000273961, ENSG00000260101, TLK2P1, TNNT2, CD34, LMX1B, MTHFD2, ENSG00000229331,
NCALD, ENSG00000228928, AC011518.1, SNORD114-1, MAP4, AP000350.5, SLC9A8, FAM221B, ARL6IP1, TRAF3IP2, MANBAL, HRH2, TCF7L1-IT1, PCDHA9, RBM7, HTRA4, CYTOR, NRAD1, MMP8, MTRFR, AL160286.3, AC093484.2, RNU6-354P, NOP14, ENSG00000259003,
MT-RNR1, TRIM21, ENSG00000235924, AC025287.2, RNA5SP158, GPR171, AC016027.1, DMC1, ANTKMT, TGIF1, LINC01844, C12orf75-AS1, RN7SKP29, SESN3, TSEN54, GGCX, PANK2, U3, ZFP1, BLOC1S4, MIR4482, RNVU1-19, LINC01336, LOC124900376, MTSS1,
TRIM56, TBC1D9B, ENSG00000272834, GNB2, ENSG00000278973, SYN3, AC022511.1, EGR2, NAXD, OR4C4P, MRPL18, ZC3H12D, LINC00847, FAM228A, NKAPL, ESPL1, ALG5, ANKRD62, OIT3, RBM22, UQCRH, ZC2HC1A, MIR6792, TGM5, AC111170.1,
ENSG00000255507, CTNNAL1, CPB1, ENSG00000257477, MIR567, IGLV6-57, AC073957.1, PSTPIP2, JMJD6, NRXN3-AS2, PCDHB17P, ARHGEF6, ZNF439, LINC01013, HSD17B8, ENSG00000245526, COL5A3, ENSG00000215311, GFPT1, MCAT, AC025539.1, ENSG00000259637, ENSG00000279460, GPC2, RNU6-347P,
ENSG00000280401, OPLAH, AC100791.2, OSGEPL1-AS1, UBE2D2, VPS52, BHMT2, ENSG00000261595, TIMM17A, NAXEP2, GPC1, LACTBL1, RHBDF1, LINC02293, ARRDC1, LPCAT4, ENSG00000239405, GOLGA8M, TOR4A, H2BC6, RGL1, SMG1, SLC13A4, LINC02709, AGBL1,
ZCCHC18, RNU6-584P, FAM50A, ARL4A, KLHL32, PFKL, FTL, SMIM26, THSD7A, BSN, TMEM267, PSMB8, ENSG00000250522, ENSG00000216331, ENSG00000237953, MYCL-AS1, SLC44A4, AP001453.2, RS1, NR2F2-AS1, LARS2, MKKS, ADARB2, ENSG00000265815, MGAT4B,
PEX3, AC067930.1, PDGFB, MRPL46, AC135371.1, MIR3659HG, DNASE2, LOC124902542, ENSG00000283010, HLA-F, RNU6-893P, CRISPLD1, ALPK2, ME2, MIR875, RPF2, TAGAP, RPTOR, AC087235.2, DMD, MSH3, ACY3, ENSG00000248993, SNORA63, AC007029.1,
PRKD3-DT, MMS22L, ENSG00000250703, AL390294.1, CDC14A, LOC105371430, GYPA, RAB32, ENSG00000270889, MIR6813, ENSG00000267032, NOXA1, RAPGEF6, LINC03235, ENSG00000253428, KLHDC9, SIPA1L1-AS1, LIN37, AC027514.2, MORF4L1, WT1-AS, ZNHIT3, ACOT7, LRRC37A5P, ENSG00000260870,
LINC01322, ENSG00000120709, USP20, ENSG00000226239, SMU1, TEX30, MIXL1, AC097372.2, KRT5, MAP3K5, RBM38, CHRM1, PSMD3, SMCR2, LOC124904242, LYRM4, ENSG00000235200, ABCC4, HAUS5-DT, EIF2AK2, ENSG00000267101, TPM3, ASF1A, SFPQ, DDX19A,
ENSG00000225046, TIAM1, SNHG26, CTSB, AEN, ZKSCAN1, TSPAN10, ENSG00000278513, FABP1, ENSG00000260232, LINC01285, ENSG00000261882, ENSG00000257408, ENSG00000249262, TECPR2, AC022154.1, SPC24, RARS2, SFR1, MIR7978, BTG2, RACK1P3, ARV1, WASF1P1, BCKDK,
SLC60A2, ENO1-AS1, FAM169A, RNU6-769P, ENSG00000225701, RBPJL, CHMP1B, TKT, BTBD3, ENSG00000231840, DDHD2, LINC01347, EEF1GP7, RNPC3-DT, FBXL13, CRMP1, ZNF526, TMEM60, GNAQ, CIP2A, RNVU1-26, COL14A1, ENSG00000251079, DPY19L3, LNC-LBCS,
CYREN, PTGES3, ENSG00000268230, TMEM260, LOC101926948, ENSG00000236527, PHF7, WDR11-DT, SMIM7, ENSG00000279401, ENSG00000224129, LRRC40, ENSG00000224321, PGC, LINC02519, NECTIN1, AP4B1, OSBPL10, LINC01366, ESRP2, AMBRA1, SNHG33, HPD, POLRMTP2, ENSG00000232823,
MFRP, ANKRD29, SNORD6, RN7SKP123, C16orf46, C19orf53, ENSG00000228643, ENSG00000218198, RNU6-1025P, ENSG00000272772, ENSG00000150526, ENSG00000234421, ENSG00000249157, GNPTG, ENSG00000230337, MDH1B, FERMT2, ADRB1, CEP76, MT-TV, BACH2, LIPA, ANKRD55, LPAR2, ZER1,
SEMA3F, MORC2, AZIN2, MT-CYB, GACAT2, LBHD1, ENSG00000257327, GASK1A, RAD21, MAGIX, PRICKLE1, ADRA1D, SOCS7, ECE1, JAG1, ENSG00000213026, CCDC93, ZNF749, PI16, ENSG00000232406, ENSG00000204055, ENSG00000272523, ZNF586, GEM, TMEM183AP2,
BDKRB2, MARCHF10, ENSG00000268173, RN7SL52P, ENSG00000240535, AKR1A1, MT-CO3, CDK2AP1, ALDH3B2, ENSG00000224497, PHLDA1, AC019197.1, SERTAD4, AL365258.1, AC022146.2, RPL19, KRT12, ENSG00000249189, TRAJ44, TRMT5, LINC01446, MSC-AS1, LINC01708, ENSG00000131982, TMPRSS5,
SNX30-DT, LOC105378333, GJA9, SPRING1, RPS25P10, KIAA0586, NOMO2, SPRY1, RNU6-433P, ANXA11, ZNF165, RPL6P19, AC103855.3, HMGN3, ORM1, AL360270.3, ZNF22, CDK18, FYCO1, ZNF830, MIR325HG, DCAF13, LINC02982, NIF3L1, KLKP1,
RPS24P5, SPAG6, H3P9, ATP5F1D, AL031772.1, ENSG00000249472, ENSG00000243479, RNU6-859P, KIF14, ENSG00000229609, AKR1C2, RNA5SP186, MIR199A2, SLC12A9-AS1, PSRC1, CES3, ENSG00000241022, AKAP10, GCAT, DTX3L, ENSG00000223401, NDUFAB1, RPS10P14, SENP7, MIR1269B,
TMEM272, KAZALD1-DT, SLFNL1-AS1, GPR160, DYRK1A, MRTO4, ENSG00000260450, LY86-AS1, ENSG00000266304, TOR1A, CGGBP1, ENSG00000105793, TBX10, LNCATV, RASL11A, RPEL1, ITM2C, MMP11, AGRN, ENSG00000279348, WARS2P1, SF3B2, ZNF292, MIB1, TMX2-CTNND1,
HOOK2, FNDC7, OR2S2, THOC7, COMMD1, LMO2, KPNB1-DT, ENSG00000248577, ENSG00000214405, FRMD4A, TUFM, EPHX2, STRIP2, SLC46A3, AQP7, LOC105379342, INHBA-AS1, HSPA8, POLE4, PHF2, SWT1, OGDH, TSNAX, HNRNPK, ENSG00000224570,
FAM151B-DT, KIF5B, RD3L, SSC4D, RPS27AP4, ENSG00000111671, ENSG00000216753, ZC3H18, ENSG00000229440, ENSG00000265028, TMEFF2, TCF4, SDHAF3, SPEG, EIF2AK1, WWTR1, CBR3, GUSBP1, LINC01607, AL512288.1, ENSG00000248278, MYPN, RPL12P45, TSNAX-DISC1, RPL7AP26,
AC027419.2, RNVU1-22, HECTD4, FTCD, XYLT1, ARG2, VWA5B2, MIR3176, ZNF521, CTNNA1, CMIP, LOC100130801, ENSG00000223488, IL5, SNHG35, ZNF768, RACGAP1, PARP9, ZNF546, ENSG00000250801, BNIP3L, VHL, DHFR2, GALNT6, P2RY8,
SELE, CNBP, ENSG00000258569, ENSG00000283485, PGLS, KITLG, EPS15, SAMD4A, NOL10, AC107398.2, KRT42P, ENSG00000279420, ENSG00000259023, CARD6, DDX3Y, KCNS1, PARVB, ZBTB21, LRRIQ3, ITGAV, SELPLG, ENSG00000271991, MEF2C, ENSG00000236998, DDHD1,
LINC02372, RFC3, LOC124900407, ENSG00000250600, MIR9-1, CHKA, MIR33A, ALDH1A1, MLLT6, UBE2V1P4, RGS5, SYNM, OOSP1P1, ENSG00000237331, CENPBD1P, NARS1, AC145423.2, NRDC, ENSG00000223599, LINC02139, AC006581.1, CELSR3, WNT5B, N4BP2L2, ZNF92,
ENSG00000270008, INTS6L, ZNF516, DNM3, GDF5, SLC66A2P1, RPS6P9, AC119800.1, STAG1-DT, RNA5SP21, RNU7-151P, PHACTR4, CHLSN, ZDHHC11, OSM, ENSG00000223398, GSN, TTC7B-AS1, LNCEGFL7OS, ENSG00000279803, NFATC1, GNA15, PRSS23, AP1M1, OR1M1,
NR3C2, AZGP1, TAF1, SNAPC2, ARHGAP5, RNU6-506P, NDUFB4P6, ZBTB7C, ENSG00000236703, POLR3A, CFAP410, DCN, ENSG00000275908, ENSG00000215887, ADGRL1-AS1, MAPK8IP3-AS1, GLYAT, RNU4ATAC11P, AC011939.2, AL354836.1, ZNF263, IFT20, ZNF613, RAP1B, CASC3,
WHR1, TRAF3IP3, CELSR1, AC005614.1, HCG20, CBY2, LINC02037, YIPF2, ENSG00000257489, ENSG00000224312, SUMO2, ADCK2, RPS10-NUDT3, ENSG00000245552, RN7SKP37, DNAJB2, RPS3AP3, DNAJB4, AC005162.2, CNDP2, C1RL-AS1, C18orf32, SNX12, ENSG00000230157, RAD54B,
ZNG1C, ENSG00000243864, WDTC1, NRG3, LETM2, PELATON, ALS2, OPA1, GATC, JCADP1, LCN10, ENSG00000237490, LMBR1L, ANKRD33B, RAB27A, PRR22, LIG3, MTND5P30, ATP6V1G2-DDX39B, GALNT12, SAT1, MIR4449, HNRNPA2B1, TMED7, LOC105372430,
UTP18, CIB2, LIN9, LOC100128770, GNAI1, MTCO3P47, AL513211.1, BTN2A3P, MAN1B1, ENSG00000137843, ZNF625, PDK2, AC233992.1, LOC101927344, FGD5-AS1, AC124067.4, CLDN7, CREG2, RPAP1, FBXW5, SGSM1, RPS11P4, AC093904.1, CARNMT1, DET1,
C1orf50, COX16, CYP4A11, DHCR7, ENSG00000262097, SEMA3C, RRP1, USP3-AS1, MICOS10-DT, ENSG00000260081, SLC9A7, MIS18BP1, CCDC154, RN7SL89P, LOC105371200, RNU6-1158P, AC025810.1, CYP4F3, DDX19A-DT, ENSG00000251209, ATP5MG, CRACDL, 7SK, OSGIN2, ACLY,
AC004542.1, TMEM50A, RN7SL424P, FHIP1B, PABPC4, LOC105370532, MTND1P9, LOC100419572, NFKBIA, ENSG00000255136, PDZRN3-AS1, ENSG00000272869, FAM181A, ATP2B4, PCNX4-DT, ENSG00000214659, HMGB3, IFT52, ENSG00000280200, LOC100421273, RNASE3, M6PR, ENSG00000283162, RPL23AP7, CEBPD,
FAM186A, AC008443.4, ZNF276, SEC14L5, COG1, YARS2, XTBD1, ENSG00000223725, RPS15AP23, ENSG00000283619, DAD1, SLC35E2B, ENSG00000258474, SSUH2, AC007278.1, SNORD18A, KCTD10, NOG, IRAG2, AC063947.1, AC080013.4, AC003102.1, ANK1, ARHGAP10, RNA5SP535,
LOC100132834, TMEM98, CFP, IGFBP7-AS1, CYP2D6, SH3GLB2, ENSG00000241162, MZT1, ACOX2, ZBTB43, ENSG00000241810, SPATA17, Z94721.1, MPV17L2, LOC100420746, PPP3CA-DT, TNFRSF14, ETFA, TRIM42, NAA16, PFDN5, AMDHD2, ENSG00000281501, ENSG00000261029, CYB5R2,
RN7SL704P, MID1IP1, ITPR1, RNU2-9P, EIF1AD, FLCN, SEC23IP, AC108863.2, SLC51A, AC093206.1, GRK6, AADACL2, ANKRD22, LTV1, ENSG00000241057, FLYWCH1, DGKI, IBA57, MRPS23, RNA5SP530, WAS, PLLP, PRLR, SLC68A1, DCSTAMP,
HDIP1, MAP2K3, AC211476.2, ENSG00000197182, BRD8, ENSG00000263219, MAMDC2-AS1, RAPGEF1, ZMAT2, AC007923.1, AC092119.3, AC098614.1, ZNF382, LOH12CR2, RPL17P36, MIR7848, R3HDM2, ENSG00000259349, FREM2, RNU105C, TULP3, MTFR1L, HIP1R, DNM1P17, ENSG00000230641,
ENSG00000226912, ENSG00000226014, TMEM168, MTFR2, C11orf21, HRCT1, TRAC, PARN, C10orf88B, DPP3, MAP3K2, ENSG00000235501, ENSG00000270812, NELFA, LINC00910, AL359551.1, CETN3-AS1, ZFAND5, NT5M, LRRFIP1, ENSG00000277143, ENSG00000235354, RCAN3, ENSG00000255835, DNAH17,
MRPL4, PXT1, YEATS4, POLR3B, SHISAL2B, AC079598.1, ENSG00000186448, DSTN, RANBP6, URB1, TAF1B, TTLL4, AC012435.3, BCL2L11, AC044849.1, ILRUN-AS1, RIT1, ASL, ZNF671, MFAP4, SEL1L, ZSWIM1, KDM6A, ING4, AL122008.1,
IDUA, AC135048.3, IL38, UGDH, UBALD1, SH3YL1, ENSG00000223473, ENSG00000253711, IARS2, IFIT3, LCE2A, AP003717.1, ENSG00000279304, ENSG00000249240, ZNF559-ZNF177, ZFP62, MINAR1, LINC00379, PAEP, AC145285.2, SNORD1B, LNCTAM34A, CDCA7, AC245519.1, SLC35F3,
RN7SL793P, SREK1IP1, FOXRED2, MANEALP1, SNORA3A, FANCM, HIST1H3B, IK, ACTA2-AS1, ERI2, LOC105375070, CEP85L, KMT2D, IL12B, AL359880.1, RNF32-DT, RNU6-847P, AL135905.1, PLEKHA2, INTS6, RPL23AP11, ENSG00000251135, SH2D4A, TRIM50, BAG5,
RABL2B, SMG5, FECH, ZNF764, MT-RNR2, ENSG00000269054, HARS2, TLE1, ENSG00000261884, ENSG00000201592, ENSG00000280233, TBC1D22B, CALHM3, RPL34P6, FANCA, ST20, CYBRD1, ENSG00000224027, ENSG00000214559, PNRC2, RNU6-1, LRCH4, DYNC2LI1, AC022145.1, RPL23AP65,
POLR1C, LPCAT1, PEX12, ZFY, BNIP3P42, AC092422.1, ZNG1B, AL121890.2, SH3RF1, RNU6ATAC34P, MCM9, RCC2-AS1, SEPTIN14, CCR6, ENSG00000257135, PPP1R13L, AL139286.2, OLR1, ADAMTS7, MIRLET7I, NSG2, MIR6893, ARGLU1, AL136985.2, KANK2,
ENSG00000279465, PRKAR2A-AS1, ENSG00000267322, B2M, OR56B3P, ATP13A2, DIRAS2, NR2F1-AS1, LINC00993, ENSG00000265758, SWSAP1, MTCYBP15, ENSG00000244167, DTHD1, PHKA1, PLOD3, SLC30A7, UBAP1L, BRF2, ENSG00000180385, CCDC180, NOTUM, ADRA2A, FAM120AOS, LOXL3,
ENSG00000225850, ENSG00000245910, KCTD12, AC009229.3, ENSG00000277408, CHMP7, SSX7, SNORA41, ENSG00000225422, SNTB1, AC021188.1, AL392086.1, DEPDC1-AS1, MIR425, SETD6, MAU2, RPL22P16, MIR4522, ENSG00000252192, ENSG00000237138, RPS4X, ITIH2, AC092265.1, DNAAF4, ZMPSTE24,
TREX2, IGHV4-34, C17orf113, PRPF6, DOP1B, LIFR-AS1, ENSG00000258957, MIR4436A, ENSG00000215067, ENSG00000236861, ENSG00000218226, HSCB, MRPS26, TOMM6P1, APOA5, ENSG00000271714, SNAP25, KIR3DP1, GLDC, IGHVIII-13-1, LY6K, SETDB1, FAM216B, CDH26, LINC00297,
ANAPC4, AL133551.1, SCARNA2, PCSK6-AS1, AC074212.1, ZNF670, SNORD54, HLA-H, AL136164.1, AC105275.2, SLC16A9, ENSG00000227370, NOB1, ZNF362, QRFP, RIF1, MIR4428, FAM234B, RCOR2, ZNF211, ENSG00000197099, PYGM, ELOVL2, TRIM67, RN7SL147P,
MUC20, PCGF3-AS1, THBS4-AS1, ACMSD, VPS25, KLHL18, PCDH10-DT, SSR4P1, RRAGB, VAPB, SOCS3-DT, CCDC144CP, HOXB5, HEATR5B, TNFRSF10D, CACNB3, TERC, NDUFA1, SESTD1, KTN1-AS1, IGLV7-43, PRPF18, MESP1, TRMT61A, RNU6-766P,
ENSG00000279066, AL008718.2, EIF3M, ZNF561, ENSG00000269388, ROR1-AS1, JAGN1, IFNGR1, TOGARAM2, ZNF587, CEP83, CSRP1-AS1, POU4F1, ENSG00000262583, FAM153CP, FAM194C, CRYZL2P-SEC16B, AC108673.3, LINC02522, LINC01482, LINC00578, ADAD1, LOC101927269, TXLNB, RPS10P13,
LOC158434, SEMA4C, ENSG00000259747, NKX3-2, MYO1A, ZNF850-DT, HCG27, AL157762.1, ENSG00000232334, NPHS1, LOC107987327, SFT2D1, ZBTB20, ENSG00000226773, MIR6888, ATP2A2, VHLL, SLC29A3, EIF3B, SCAF11, LINC02985, CPNE1, RPL29P29, ARMCX5, USF3,
LRRC3C, SLC25A32, ENSG00000231822, CD248, ZC3HC1, OSER1, AC090186.1, ZC3HAV1L, ENSG00000273047, ITCH, OR8J3, MIR4525, MARVELD1, LINC00216, LINC02098, LINC01667, EP300-AS1, CS, MIR3976HG, PRRC2A, TUBD1, FSCB, TRAV30, NTS, ENSG00000234391,
PRDX6-AS1, ENSG00000270896, CSTF3, ATF7-NPFF, SSH1, NAP1L1, ENSG00000260475, ENSG00000259265, AC011726.3, ADAMTSL5, DPP7, RNY4P16, ZNG1E, LOC105369167, DAZAP2, TMEM233, ENSG00000270969, UFSP2, PRDM11, LINC01206, DDX31, SUSD4, THYN1, AC108721.1, AC079414.3,
SULT1A2, PLSCR3, AC007637.1, NSD2, SMG1P1, HMGXB4, H4C11, PCOTH, AL031056.1, ENSG00000259054, ARHGAP31, AL392046.1, ENSG00000253133, BCAP31, AL157813.1, MIR4638, RBMS3-AS3, GRHL3, FNDC3A, ENSG00000233117, RNU7-124P, HAO1, RHBDL3, ENSG00000263963, OLFM1,
MIR3975, MIR3124, ENSG00000270419, PTGFRN, ENSG00000274836, ID3, ENSG00000233851, LOC100506474, TMEM135, ENSG00000259580, MFHAS1, TENT4A, KMT5AP3, ENSG00000184414, PTGDS, IFNA1, CCL23, RPP38-DT, LRP11-AS1, ECI1-AS1, PAFAH1B2, ENSG00000282836, CSNK1G1, GATM, TPTE,
IL17RE, MUC15, SNORA14B, CCL18, TBC1D31, SNORD58B, ENSG00000271698, OR9G4, CRHR1, ENSG00000224167, ENSG00000264772, ENSG00000229357, ENSG00000235159, SELENOOLP, ENSG00000231808, ENSG00000283669, LINC02509, MOB3B, SCAMP1, PGLYRP4, AL353622.2, IFT140, PSMD4, ENSG00000274059, GLUD1P3,
LOC93429, CLEC17A, ADAM15, CDCA2, AL161668.1, ZFHX3, MFN1, MRPL10, KRT15, ENSG00000236816, VEGFD, AC005954.2, N4BP2L1, TOR1B, AL121906.1, HCFC1, NHSL1, NAB2, ESYT2, COBL, SLC6A18, AL022313.4, ENSG00000215049, AC022784.3, TAOK1,
CFAP184, PNMA2, CEP295NL, SNHG4, RIPK4, ASGR2, ENSG00000213594, HSPA1B, PACSIN2, RPL31P46, ZHX3, FLACC1, DROSHA, ANKRD36BP1, AC132872.1, KLF5, SGPP1, PRORP, DCUN1D3, CLCN2, FOXC1, PDCD11, AC012506.3, SACK1E, ASIC2,
MACO1, AC110792.2, SLC2A4, AC044802.2, CTNNBL1, ENSG00000225442, TIFAB, MIR138-2, TIALD, ZNF141, AP000753.1, IBTK, MAN2B2, ENSG00000139323, EXOC3L4, PFPLP, HSD17B7P2, TMEM14C, LINC02914, AL138731.1, ENSG00000242136, PFN2, KCNK9, ACVR2B, FXYD4,
ENSG00000280446, TNFRSF12A, INPP5B, LTAP1, LOC100419912, TSPAN4, RPL30, LOC124904048, HM13, KLF13, STAG1, LINC00189, SNORA26, TWNK, DNAJC27-AS1, MAP3K10, ENSG00000254621, TP53I3, AL009181.1, RANBP1, PDIA3, ENSG00000240216, PGPEP1, ATP5PBP1, AC005323.1,
STAB1, TRAJ7, KIF4A, IL4I1, LARGE2, ENSG00000267180, NAGK, DIRAS1, ENSG00000272967, MIR4659B, ZNF713, ZMYND15, AC136624.1, DUSP4, POLR1H, AL590560.2, MYH10, AC020913.1, AC068189.1, CD99P1, NIFK, FCSK, VILL, PDCD7, PKN2,
RBM23, PSMA3-AS1, ENSG00000203709, RPS3, KRTAP1-5, SAMTOR, E4F1, LBR, SETBP1, NPBWR2, ARAP1, AP001107.3, KIZ, ABCA6, PDCD6, GRIP1, AL031289.1, GNPDA2, ENSG00000232989, STX7, ENSG00000279628, GPR183, ENSG00000230427, IFFO2, PTK2B,
PPP1R42, OAS2, KAT6A, PNPLA1, MUC5B, ENSG00000269026, ATXN7L2, SAP18, KIDINS220, HMGB3P4, AC121338.1, TBC1D9, ZNF493, APH1A, C9orf163, ZBTB4, ZNF341, ARHGAP32, RN7SL78P, NTAQ1, TMEM63B, TUSC3, ENSG00000232787, ENSG00000259405, SMARCA2,
TAB2, ENSG00000245958, NCK1, ENSG00000246982, SCML4, TARM1, AC104532.2, KLF4, ENSG00000224584, ENSG00000227482, TMTC3, COPA, SAMD7, JPT1, AC003988.1, ENSG00000279549, AC022726.2, ADAM18, LINC02506, MPG, ENSG00000261725, CABYR, TTC39A-AS1, CYP4B1, KCNJ10,
ENSG00000279605, FLJ30679, GRIPAP1, SCRN1, AL357874.2, CCN3, RPSAP65, NIPA1, EXOSC4, LOC124900339, CYP4V2, AL023881.1, AC245884.8, AHSA1, BNIP3P7, PDE6D, MTCL1, MBIP, ENSG00000233832, ABCB5, AKT1S1, UBXN10, ENSG00000273189, SLC41A3, AC245140.2,
AL512785.1, TMEM80, AL022724.2, ZKSCAN4, LOC124904478, MRPS9-AS1, MIR3178, HIVEP3, ENSG00000261220, LINC01990, PNMA5, AC012306.2, AC093732.2, NME9, POU2F1, TOB2, UTS2B, PDHX, MLEC, MALAT1, PPBPP1, PEX1, ENSG00000277466, ENSG00000256540, RNU6-1213P,
C1orf35, NIPAL2, COL11A2P1, CSRNP2, SLC28A3, AC127002.2, DNAJC6, PLD5, ENSG00000277830, CLDN14-AS1, AC022509.4, RNU6-858P, EEF1A1P31, TSC22D1, PDGFRB, WRAP73, SAMHD1, ENSG00000250115, GCNT3, USO1, RWDD3, CHST14, ENSG00000278382, ENSG00000271338, NHLRC4,
ENSG00000225806, SNORA62, ABCC3, PPP1R9A, ZNF624, ACAP3, ENSG00000229520, LOC124906141, PLSCR1, SEMA3B, FLII, DCUN1D5, LAG3, RHOBTB1, AC022535.1, ENSG00000212163, PLIN2, ZNF778-DT, LOC124900538, RBM12, HSF2BP, RNU7-60P, PHF6, ZNF350, RPS6KA5,
AC091027.1, ENSG00000254780, B4GALNT1, ELOVL3, B3GALT9, ENSG00000230661, SORBS2, LINC02953, AC068944.1, ULBP3, PLCH2, ENSG00000248222, MIR5588, XPO7, AC087752.3, ENSG00000272145, ENSG00000280318, EPN2-AS1, ARMC5, RORC, BTN3A3, KRT87P, AC016700.3, ENSG00000245904, ENSG00000206828,
ELANE, EEFSEC, RNU6ATAC9P, ENSG00000237004, ENSG00000225240, ENSG00000249738, BMP8A, SLC28A1, KCND2, JPX, BAIAP2L1, AC116025.2, MNMIP1, PAXIP1, ANKRD50, CDC42SE2, ZNF607, TMEM41A, AP004609.3, LONP2, ENSG00000272273, HDHD3, ENSG00000239607, ABTB1, ENSG00000156273,
AC134682.1, HSPA5, AC026495.1, SETD2, CCDC28A-AS1, UBN2, RPL26L1-AS1, COG8, SURF1, Metazoa_SRP, FNDC1, RTL3, PRPF38A, RNU7-180P, RPL21P43, RAB5B, TMEM9, PGRMC2, HS2ST1, RN7SL558P, AL050344.1, AC134312.6, TDRD10, ENSG00000264093, ARL14EP,
RNA5SP55, INPPL1, TATDN3, ENSG00000267005, MAP7-AS1, ENSG00000279329, CEBPE, GEMIN7, CGN, ZNF133, H1-2, ENSG00000226443, CATSPERQ, RAB34, AC009318.2, EAF2, GUSBP5, NUCB1, ZNF678, DDN, ANO2, RBM26-AS1, ENSG00000233871, TINAGL1, TULP4,
RN7SL183P, ENSG00000178503, CAMSAP1, LOC124903413, NPLOC4, AC004449.1, ENSG00000258748, MIR142HG, HBS1L, RPL37P1, AC073389.1, INTS10, CARF, ENSG00000226149, PTCD1, AC099524.1, AC022364.1, AC068880.3, ENSG00000225205, DLC1, NEDD1, ERP29, TET2, ENSG00000254779, ENSG00000241464,
CATSPER1, LECT2, LOC105372703, PSCA, PRELID2, ENSG00000260018, SLC6A14, TREM2, REST, CTH, MOAP1, PSORS1C1, RBM17, PEX6, ARSA, TUBAL3, RRP7BP, AC093512.1, AC131235.3, FDXR, UBR2, RNU2-10P, CD46, PPP1R3A, USP48,
NCOA5, ENSG00000229325, OTULIN, AP005273.1, JUP, ENSG00000276185, KRTAP5-14P, B4GALNT2P1, DYNAP, MRPS31, ZNF611, RAB2B, TNRC6C, ENSG00000106540, CAMK1D, ENSG00000211676, SLC49A4, ENSG00000283179, CYB5R4, PTP4A3, CENPX, ENSG00000282718, LINC02351, CFAP58-DT, SAXO5,
CCT4, TMEM43, RASA4B, AGAP5, TMEM40, COA8, HLA-DPA1, ATF6B, DGKB, MIDN, IL9R, ENSG00000257883, RNU6-1044P, ENSG00000228043, NRIP3-DT, EIF5A, ADGRE2, CCDC170, AC114776.1, NOS2P4, MAPKAPK3, GNB4, CFAP251, HEG1, LRRC61

Factor: CEBPA (CCAAT enhancer binding protein alpha)
